# anti

Organism: Homo sapiens
Source: Harmonizome dataset GeneRIF Biological Term Annotations
Set type: biological term
Association: gene-biological term associations from literature-supported statements describing functions of genes
Measurement: association by literature curation

Genes (29):
IL6 CFD BMPR1B BAX NOTCH3 TNNT2 RPGR IFNG PABPC4 PABPN1 HPBP ENO1 MET HLA-DRB1 PABPC5 HSPA5 CERS6 APOH CR1 RECQL HAX1 TNNI3 ANXA5 SOCS3 TNF
HLA-B STAT3 IL2 RAPGEF3
